Organism: Homo sapiens
Source: MSigDB 2026.2.Hs, Human Phenotype Ontology

Members (1085):
A2ML1 AARS1 AASS ABCA12 ACBD6 ACD ACP5 ACTA1 ACTC1 ADA ADA2 ADAM17 ADAMTS3 ADAMTSL2 ADAT3 ADNP AGA AGR2 AGXT AICDA AIRE AK2 AKT1 ALB ALDH1A2
ALG1 ALG12 ALG13 ALG3 ALG5 ALG9 ALMS1 ALOX12B ALOXE3 ALPL AMN AMOTL1 ANAPC1 ANKRD17 ANTXR2 AP3B1 AP3D1 APRT ARHGAP29 ARHGEF1 ARHGEF38 ARID1A ARID1B ARID2 ARL2BP
ARL3 ARPC1B ARPC5 ARSB ARSL ARX ASAH1 ASPRV1 ASXL1 ASXL3 ATM ATN1 ATP6AP1 ATP6AP2 ATP6V0A2 ATP6V1B1 ATP7A ATRX ATXN7L3 B2M B3GALT6 BACH2 BAP1 BAZ1B BCL10
BCL11A BCL11B BCOR BCR BICC1 BIRC3 BLM BLNK BMP4 BNC2 BORCS8 BPTF BRAF BRCA1 BRCA2 BRIP1 BRWD1 BTD BTK BUD23 C1GALT1C1 C1QA C1QB C1R C1S
C3 C5 C6 C7 C8B CACNA1B CACNA1C CACNA1E CARD10 CARD11 CARD9 CARMIL2 CARS1 CASK CASP8 CAVIN1 CBLB CBLIF CCBE1 CCDC22 CCDC39 CCDC40 CCDC47 CCNO CCR2
CCT3 CD19 CD247 CD27 CD28 CD3D CD3E CD3G CD4 CD40 CD40LG CD55 CD70 CD79A CD79B CD81 CD8A CDC42 CDC42BPB CDCA7 CDH1 CDH23 CDKL5 CEACAM3 CEACAM6
CEBPE CFAP221 CFAP298 CFAP300 CFAP410 CFAP52 CFAP54 CFAP74 CFB CFD CFH CFI CFTR CHAMP1 CHRM3 CHRNA3 CIITA CILK1 CIROZ CISD2 CITED2 CLCA4 CLCN7 CLDN16 CLDN19
CLEC7A CLIP2 CLPB CLXN COBLL1 COG1 COG4 COG6 COG7 COL11A1 COL11A2 COL13A1 COL2A1 COL4A5 COL4A6 COL5A1 COL5A2 COL6A1 COL6A2 COLQ COPZ1 CORIN CORO1A CPLX1 CPSF3
CR2 CREBBP CRELD1 CRIPT CRKL CSF3R CSPP1 CTBP1 CTC1 CTCF CTLA4 CTNNB1 CTNNBL1 CTPS1 CTSC CXCR2 CXCR4 CYBA CYBB CYBC1 CYP4F22 DAND5 DAW1 DBR1 DCLRE1C
DCTN4 DDB1 DDOST DDR2 DDX59 DDX6 DEAF1 DEF6 DEPDC5 DGCR2 DGCR6 DGCR8 DHCR7 DIAPH1 DIP2B DKC1 DLG1 DLK1 DLL3 DLX4 DMRT2 DMXL2 DNAAF1 DNAAF11 DNAAF19
DNAAF2 DNAAF3 DNAAF4 DNAAF5 DNAAF6 DNAH1 DNAH11 DNAH5 DNAH7 DNAH9 DNAI1 DNAI2 DNAJB11 DNAJB13 DNAJC21 DNAJC30 DNAL1 DNASE1L3 DNMT3B DOCK11 DOCK2 DOCK8 DOHH DONSON DOT1L
DPF2 DPM2 DPP9 DPYSL5 DRC1 DRC2 DRC4 DRG1 DSG1 DST DYM DYNC2I2 DYRK1A DZIP1L EBF3 ECM1 EDARADD EDNRA EFEMP2 EFL1 EGFR EHMT1 EIF2AK3 EIF4H ELANE
ELF4 ELFN1 ELN ELP1 EN1 EOMES EP300 EPG5 EPHB4 ERCC2 ERCC3 ERCC4 ERCC6 ERF ESS2 EXOSC9 EXT1 EXTL3 EYA4 FAAP100 FADD FAM177A1 FANCA FANCB FANCC
FANCD2 FANCE FANCF FANCG FANCI FANCL FANCM FARSB FAT4 FBLN5 FBN1 FBXL4 FBXO11 FBXO28 FBXW7 FCGR2A FCGR3A FCHO1 FCN3 FCSK FEM1B FERMT3 FGFR3 FHL1 FKBP6
FLI1 FLNA FLNC FLT1 FLT3LG FLVCR1 FMO3 FOCAD FOXC2 FOXJ1 FOXN1 FOXP1 FOXP2 FOXP3 FUCA1 FUT8 FZD2 G6PC3 GAA GALC GALNS GANAB GAS2L2 GATA1 GATA2
GATA4 GATA6 GBA1 GCLC GEMIN4 GFI1 GFM2 GIMAP5 GINS1 GINS3 GJB2 GJB6 GLB1 GLI2 GLI3 GLIS3 GLRA2 GLUL GMNN GNAO1 GNB2 GNPTAB GNS GON4L GORAB
GOT2 GPR35 GRHL3 GRHPR GRIA1 GRIA3 GRIN1 GRM7 GSTM3 GTF2E2 GTF2H5 GTF2I GTF2IRD1 GTF2IRD2 GUK1 GUSB H4C3 H4C5 HACD1 HAX1 HBB HCK HELLS HEPHL1 HERC2
HFE HGSNAT HIVEP2 HLA-B HLA-DPA1 HLA-DPB1 HLA-DQB1 HLA-DRB1 HMOX1 HOXA13 HPS6 HPSE2 HSPA9 HYAL1 HYDIN HYOU1 IARS1 ICOS ICOSLG IDH1 IDS IDUA IER3IP1 IFIH1 IFNG
IFNGR1 IFNGR2 IFT122 IFT140 IFT56 IGBP1 IGHG2 IGHM IGKC IGLL1 IKBKB IKBKG IKZF1 IKZF2 IKZF3 IL10RA IL10RB IL12A IL12RB1 IL17F IL17RA IL17RC IL21 IL21R IL27RA
IL2RA IL2RB IL2RG IL6R IL6ST IL7R INPP4A INPPL1 INSR IRAK4 IRF1 IRF2BP2 IRF4 IRF5 IRF6 IRF8 IRF9 ISCA2 ISG15 ISL1 ITCH ITGA3 ITGA7 ITGAV ITGB2
ITK ITPR3 IVNS1ABP JAGN1 JAK1 JAK3 KANSL1 KAT5 KAT6A KAT6B KATNIP KCNA1 KCNJ6 KCNN4 KCTD1 KDM5C KDM6A KDM6B KIAA0586 KIF15 KIF20A KMT2A KMT2B KMT2C KMT2D
KMT5B KNSTRN KPTN KRT14 KRT5 LAMA2 LAMA3 LAMB2 LAMB3 LAMC2 LAMTOR2 LAT LBR LCK LCP2 LDB3 LEP LEPR LETM1 LGI1 LIFR LIG1 LIG3 LIG4 LIMK1
LIPN LMBRD1 LMNB1 LMNB2 LONP1 LRBA LRIG2 LRRC56 LRRC7 LRRC8A LRRC8C LTBP1 LTBP3 LTBP4 LYST MAD2L2 MAGEL2 MAGT1 MALT1 MAN2B1 MAN2B2 MANBA MAP3K14 MAP3K20 MAP3K7
MAPK1 MASP2 MAU2 MBD5 MBL2 MBTPS2 MC2R MCIDAS MCM4 MDFIC MDM4 MECP2 MED12 MED13L MED16 MED25 MEFV MEG3 MEGF10 MESP2 METTL27 MGAT2 MGME1 MGP MIF
MINPP1 MIR140 MKRN3 MLXIPL MMEL1 MNS1 MNX1 MOCS3 MPEG1 MPLKIP MRAP MS4A1 MSN MST1 MSX1 MTHFD1 MTM1 MVK MYD88 MYH11 MYH3 MYH6 MYL2 MYL9 MYO5A
MYPN MYSM1 NAA10 NAE1 NAGLU NBEA NBN NCF1 NCF2 NCF4 NCKAP1L NDC1 NDN NDUFC2 NECTIN1 NEK10 NEK8 NELFA NEUROD2 NFASC NFE2L2 NFIX NFKB1 NFKB2 NFKBIA
NGLY1 NHEJ1 NHP2 NIPAL4 NKX2-1 NKX2-5 NME5 NME8 NNT NOP10 NOTCH2 NPAP1 NPHS1 NPM1 NR3C1 NRAS NSD2 NTRK1 NUP214 NXN OAS1 OCA2 OCRL ODAD1 ODAD2
ODAD3 ODAD4 ODC1 OFD1 ORAI1 ORC6 OSTM1 OTULIN P4HA2 PAK2 PALB2 PAN2 PARN PCGF2 PCNT PCYT1A PDCD1 PDGFRA PDHA1 PEPD PET117 PEX5 PGM1 PGM3 PHIP
PHKA2 PHKB PHKG2 PI4K2A PI4KA PIGG PIGP PIGQ PIGU PIK3CD PIK3CG PIK3R1 PKD1 PKD2 PKHD1 PKP1 PLCG2 PLD4 PLG PLOD1 PLP1 PLVAP PNKP PNP POGZ
POLA1 POLD1 POLD3 POLE POLR1A POLR2A POLR3A POLR3GL POMP POU2AF1 PPFIA3 PPM1D PPP1R21 PRF1 PRIM1 PRKAR1B PRKCD PRKDC PRMT7 PRPS1 PRTN3 PSAP PSEN1 PSENEN PSMB4
PSMB8 PSMD12 PTCRA PTEN PTPN22 PTPN6 PURA PWAR1 PWRN1 PYROXD1 RAB27A RAB3GAP2 RAC1 RAC2 RAD21 RAD51 RAD51C RAG1 RAG2 RAI1 RALGAPA1 RAP1B RASGRP1 RBCK1 RBMX
RBSN RECQL REEP1 REL RELA RELB RFC2 RFT1 RFWD3 RFX5 RFX7 RFXANK RFXAP RHOBTB2 RIC1 RIPK1 RMP64 RMRP RNF113A RNF125 RNF168 RNF2 RNF31 RNH1 RNU2-2
RNU4-2 RNU4ATAC RNU5B-1 RNU6ATAC RNU7-1 ROR2 RORC RPGR RPL10 RPL11 RSPH1 RSPH3 RSPH4A RSPH9 RTEL1 RTL1 RTN2 RUNX2 RYR1 SAMD9 SAMD9L SASH3 SATB1 SBDS SCN10A
SCN11A SCN1B SCN2A SCN9A SCNN1A SCNN1B SCNN1G SDCCAG8 SDR9C7 SEC61A1 SEL1L SELENON SEMA4D SEPSECS SERAC1 SERPINA1 SERPINH1 SETBP1 SETD1A SETD2 SFTPC SGSH SGSM3 SH2D1A SH3KBP1
SHANK3 SHROOM4 SIAH1 SIK1 SIM1 SIN3A SKIC2 SKIC3 SLC11A1 SLC16A2 SLC19A1 SLC1A4 SLC25A22 SLC26A2 SLC26A9 SLC29A3 SLC2A1 SLC32A1 SLC35A1 SLC35A2 SLC35C1 SLC37A4 SLC39A4 SLC39A7 SLC39A8
SLC3A1 SLC41A1 SLC46A1 SLC4A10 SLC52A3 SLC5A2 SLC6A14 SLC7A7 SLC7A9 SLC9A3 SLF2 SLX4 SMARCA2 SMARCA4 SMARCAL1 SMARCB1 SMARCC2 SMARCD1 SMARCD2 SMARCE1 SMG9 SMN1 SMPD1 SNORD115-1 SNORD116-1
SNRPN SNX10 SOCS1 SON SOX11 SOX17 SOX4 SOX9 SP110 SPAG1 SPEF2 SPI1 SPIB SPINK5 SPTBN1 SPTBN4 SRCAP SREBF1 SRP19 SRP54 SRY STAR STAT1 STAT3 STAT4
STAT5B STAT6 STIM1 STING1 STK36 STK4 STOX1 STX1A STX3 STXBP2 SUCLG1 SULT2B1 SYK TAF4 TAFAZZIN TAOK1 TAP1 TAP2 TAPBP TARS1 TASP1 TBC1D23 TBC1D24 TBCD TBCE
TBK1 TBL2 TBX1 TBX20 TBX6 TCEAL1 TCF3 TCF4 TCIRG1 TCTN3 TECPR2 TERC TERT TET2 TF TFE3 TFRC TGFB1 TGM1 THOC6 THRB TIMMDC1 TINF2 TLL1 TLR8
TM2D3 TMCO1 TMEM270 TMEM63B TMEM94 TNFRSF11A TNFRSF13B TNFRSF13C TNFRSF1A TNFRSF9 TNFSF11 TNFSF15 TNNI3 TNNT2 TNPO3 TNRC6B TNXB TOM1 TONSL TOP2B TOP3A TP53 TP63 TP73 TPM2
TPM3 TPP2 TRAC TRAF3 TRAF3IP2 TRAF7 TRAIP TRIM37 TRIM8 TRIO TRIP11 TRIP4 TRPS1 TRRAP TSC1 TSC2 TSEN15 TSEN2 TSEN34 TSEN54 TSHZ3 TTC12 TTC7A TXNRD2 TYK2
TYMS UBA2 UBAP2L UBB UBE2A UBE2T UBE3B UFC1 UGP2 UHRF1 UMPS UNC119 UNC13A UNG UQCRH UROC1 UROD UROS USB1 USP26 USP48 USP8 USP9X VARS1 VIPAS39
VPS33A VPS33B VPS35L VPS37D VPS45 VPS4A VPS51 WAC WAS WASF1 WASHC5 WDR1 WDR19 WDR26 WDR35 WDR83OS WFDC2 WFS1 WIPF1 WRAP53 XIAP XPO1 XRCC2 YY1 ZAP70
ZBTB24 ZBTB7A ZEB2 ZFPM2 ZMYND10 ZNF341 ZNF668 ZNF699 ZNFX1 ZNHIT3

Gene list: HP_RECURRENT_INFECTIONS
Recurrent infections. Increased susceptibility to infections as manifested by repeated bouts of infection. [https://orcid.org/0000-0002-0736-9199, https://orcid.org/0000-0002-5316-1399]
Exact source: HP:0002719
